# FN3KRP

Organism: Homo sapiens
Source: miEAA, NPInter mature

microRNAs (30):
- hsa-miR-1252-5p
- hsa-miR-1290
- hsa-miR-130a-3p
- hsa-miR-130b-3p
- hsa-miR-19a-3p
- hsa-miR-19b-1-5p
- hsa-miR-2113
- hsa-miR-301a-3p
- hsa-miR-301b-3p
- hsa-miR-3148
- hsa-miR-3159
- hsa-miR-342-3p
- hsa-miR-374a-3p
- hsa-miR-409-3p
- hsa-miR-4272
- hsa-miR-4282
- hsa-miR-4295
- hsa-miR-4310
- hsa-miR-454-3p
- hsa-miR-488-3p
- hsa-miR-497-3p
- hsa-miR-518a-3p
- hsa-miR-520d-3p
- hsa-miR-524-3p
- hsa-miR-527
- hsa-miR-541-3p
- hsa-miR-593-3p
- hsa-miR-607
- hsa-miR-654-3p
- hsa-miR-875-3p
